Organism: Homo sapiens
Source: Harmonizome dataset HMDB Metabolites of Enzymes
Set type: metabolite
Association: protein-metabolite associations by manual literature curation
Measurement: association by literature curation

Genes (34):
- MGLL (monoglyceride lipase)
- APOA4 (apolipoprotein A4)
- MTTP (microsomal triglyceride transfer protein)
- APOC3 (apolipoprotein C3)
- APOB (apolipoprotein B)
- LIPC (lipase C, hepatic type)
- MOGAT3 (monoacylglycerol O-acyltransferase 3)
- CPT1B (carnitine palmitoyltransferase 1B)
- PNPLA3 (patatin like domain 3, 1-acylglycerol-3-phosphate O-acyltransferase)
- LIPA (lipase A, lysosomal acid type)
- LIPF (lipase F, gastric type)
- DGAT2 (diacylglycerol O-acyltransferase 2)
- CES1 (carboxylesterase 1)
- CPT2 (carnitine palmitoyltransferase 2)
- CEL (carboxyl ester lipase)
- PNPLA4 (patatin like domain 4, phospholipase and triacylglycerol lipase)
- PNLIPRP2 (pancreatic lipase related protein 2 (gene/pseudogene))
- APOE (apolipoprotein E)
- DGAT1 (diacylglycerol O-acyltransferase 1)
- CD36 (CD36 molecule (CD36 blood group))
- CETP (cholesteryl ester transfer protein)
- SLC27A1 (solute carrier family 27 member 1)
- P4HB (prolyl 4-hydroxylase subunit beta)
- LIPG (lipase G, endothelial type)
- APOA1 (apolipoprotein A1)
- PNLIPRP1 (pancreatic lipase related protein 1)
- LPL (lipoprotein lipase)
- APOA5 (apolipoprotein A5)
- MOGAT2 (monoacylglycerol O-acyltransferase 2)
- MOGAT1 (monoacylglycerol O-acyltransferase 1)
- CPT1A (carnitine palmitoyltransferase 1A)
- PNLIP (pancreatic lipase)
- PLB1 (phospholipase B1)
- LIPE (lipase E, hormone sensitive type)

Set: TG(20:3n6/14:0/22:5(4Z,7Z,10Z,13Z,16Z))
Link: http://www.hmdb.ca/metabolites/HMDB53657
